# NCI-H2887

Organism: Homo sapiens
Source: Enrichr library DepMap CRISPR GeneDependency CellLines 2023
Set type: genes whose CRISPR knockout reduces the fitness of a cancer cell line
Resource: https://depmap.org/

Genes (377):
POLR1D, ZNF622, ATP5ME, PALB2, CIT, H2AC8, RMI2, APBA2, RGP1, GNAQ, TSFM, CYB561D1, MRM1, OR4K1, PIAS1, NBPF3, MCIDAS, SOFU1, KRTAP21-2, SYNPO2L, UBE2O, NFE2L3, VCPKMT, TNPO1, SEPHS2,
H3C4, ZNF536, WDR54, ASPG, ACSL3, TSC22D2, ZNF593, LMNA, OR4N2, SERINC4, RNF168, MRPS35, GLMN, DUSP22, DDA1, ARF6, CRABP2, LAGE3, PCBD2, CPAMD8, XKR8, CD276, VPS54, TUT7, SMG8,
CYC1, MOG, SNAP29, ATP1B3, LENG8, CUL4B, TM9SF2, RFK, C17orf58, EEF1AKMT3, H3-3B, HK2, PSMD10, RAB6A, BRCA2, ELOA, SLC25A10, JMJD6, ADRM1, PAFAH1B3, H1-2, SOX9, PLA2G4D, AVPR1A, FAAP20,
NPEPPS, MTRF1L, TFPT, KIF14, MEN1, H4C3, EHMT2, TMX2, FBLN7, MARCHF9, KRAS, FOXK1, DNAJB6, PDCD6, TYSND1, CLDN19, TEN1, MBLAC1, BRMS1, SOX15, TAF1D, NDE1, DRAP1, RAB11FIP4, COX11,
HOXB9, UQCR11, NDUFA7, ENSA, H3C1, SETD5, GPR17, ALG12, NAA38, PLEKHM1, HAPLN2, TBC1D10B, GIGYF1, UBE2V1, TRAF2, NASP, RPE65, NPB, KATNB1, TMEM41A, VPS36, DDB2, GGNBP2, MZT2A, WDR76,
NOTO, YJEFN3, PEX6, PCDHGC3, SLC22A5, MIF4GD, UQCRQ, SCARF1, NME2, TAPT1, LRRCC1, SDHAF1, SETDB1, CENPX, FKBP1A, CATSPERG, E2F1, ENDOV, RHOA, NT5C, UXS1, DIAPH1, RBM10, IL9R, HSBP1,
RELA, ATP5MC2, ARHGAP27, FNDC10, MXRA7, LGALS7B, INS, HES7, CORO6, NAMPT, WDR83OS, KLF16, ENPP7, APLP1, LLPH, NDUFA5, TOR1AIP2, CYP27B1, JTB, ADSS2, SCYL1, BMF, NUTM2A, RRP36, MARCHF6,
RBM15, CSH2, MEMO1, PFAS, HNRNPA0, USE1, KRTAP4-3, SRRM2, UBE2Z, SPNS1, WWTR1, GLTP, ITGAV, TRIT1, PTBP1, P3H4, H4C5, ACTR3C, MKRN1, AKAP13, CCND3, TMEM38A, DPY30, NMNAT1, SETD2,
EIF3L, LIN54, FADD, LIMD2, ITGA11, DPM2, TRNAU1AP, H2AC7, HEXIM1, KRTAP4-8, GMFG, PRODH2, LGALS9B, CNOT9, RSPH9, PSMG1, MEAF6, CNBP, ZFC3H1, CDC25A, SMTN, ITGA6, ZFAND5, SCNM1, CSDE1,
TRIM61, KRTAP4-9, CHST8, DPM3, ZFP36L1, PTCH2, ID1, LAMTOR4, ABHD15, C17orf75, UBE2H, RHOT1, FAHD2A, HNRNPR, RPRD2, KHDC4, SREBF1, SLC15A3, PIGH, SYNCRIP, GASK1B, RSRC2, HOXD13, TRIM43, GMNN,
RASSF4, BCDIN3D, ANKRD52, C2orf68, H4C4, SOCS3, MRPL9, SPATA25, PDCL, PABIR1, CEND1, GAB4, KRTAP10-9, DDRGK1, LRRC73, KRT33A, PMVK, PRKCSH, ISOC1, TSEN34, PROCA1, NCCRP1, H3C7, SLC38A10, OR1E2,
UBIAD1, KMT2D, TMEM185B, BCL9, PEX26, SLC3A2, SMIM7, TYRO3, H2AC21, ZNF689, MINDY2, IRS4, NFE2L2, LTBP3, PHF12, HNF1B, SPMAP2L, CLK2, EPOP, PC, PRR7, TADA2A, KDELR2, H2AC25, PGBDF,
TCERG1, SLC7A5, COX5B, TRAF4, RHOC, STAT5A, ZC3H13, ASF1B, MAST1, ZC3H3, MATCAP1, ARSA, ATP5MC1, RSAD1, SIMC1, CAV2, SMIM3, DAP, PPP4R3A, LY9, STAMBP, SQSTM1, DDN, LCN10, FAR2,
NFKBIE, PYM1, TSLIG3C, CEBPB, UBE2K, MEX3A, H3C3, TEFM, BRK1, H4C1, PSTK, COASY, ARMC5, SCLY, LST1, RHOF, OST4, TBC1D10C, VPS4A, MED10, APOOL, EIF4EBP1, WDR26, FERMT2, UBA6,
FBXO42, SEPSECS, OR1D5, POLQ, SERF2, CD164, KRTAP10-1, DLK2, DEFB129, HOXC10, CKS2, ESYT1, BIRC6, PSMF1, IGFLR1, WDR48, DMKN, MRPS30, MIEN1, APOC1, GGN, RAB21, CDS2, LRRC37A3, PTDSS1,
MRPS31, HSD17B12
